Organism: Xenopus tropicalis
Source: Gene Ontology annotations
Aspect: molecular function
Evidence codes: IBA biological aspect of ancestor

Genes annotated directly (3):
- parp2 (poly(ADP-ribose) polymerase 2): enables, IBA
- parp3 (poly(ADP-ribose) polymerase family member 3): enables, IBA
- parp1 (poly(ADP-ribose) polymerase 1): enables, IBA

GO term: NAD+-protein-glutamate ADP-ribosyltransferase activity
Catalysis of the reaction: L-glutamyl-[protein] + NAD+ = 5-O-(ADP-D-ribosyl)-L-glutamyl-[protein] + nicotinamide.
Identifier: GO:0140807
Parent terms: is a NAD+-protein mono-ADP-ribosyltransferase activity
